Organism: Homo sapiens
Source: Harmonizome dataset DepMap CRISPR Gene Dependency
Set type: cell line
Association: gene-cell line associations by sensitivity of cell line to gene knockdown
Measurement: relative cell proliferation

Genes (781):
SETBP1, LRPAP1, TNFRSF13B, NT5M, DRC3, FAM124A, SMCR8, MTTP, NR2F2, LIFR, TRIM16, ZNF460, SLC5A10, AIFM2, ATP9B, TMED4, ERGIC3, SPAG17, SKIL, NEBL, CASQ1, PRDX6, SPN, FRMD1, XIRP1,
ERICH4, ABCC9, FOXS1, ANGPT1, JAGN1, BATF3, ATXN7, PRDM1, MAS1, RFPL1, MAF, GCK, TGDS, KRTAP20-2, RTN4RL1, ELL2, CCDC134, OSM, KLF2, LRRC75A, TET2, KYAT1, SERTAD2, CCL5, OLIG2,
JAK1, SNX27, MEF2C, PDXK, GPAT4, IKZF1, EPHB4, MFSD2B, GCLM, TMEM170A, CTBP1, TAPBP, ALG3, S100A5, ATP2B2, IGLL1, TCF4, CHST5, CACNB4, CHODL, CFC1B, GYS2, SAPCD2, TRHR, FAM47B,
ACTL7B, CYP4A22, TPSAB1, KRTAP1-4, TUSC1, ADAT1, REN, ZFAT, RUNX1, PGPEP1L, MIEF2, TATDN2, TMEM132D, PHLPP1, KDM5A, ARID3B, PLD6, AGPAT1, NUP42, EVPLL, GNMT, CALU, INA, SLC22A4, COX6A2,
FAM20B, DCAF8L1, PHF13, SEC23B, DERL3, C10orf120, SLC5A3, AIF1, KICS2, TNFRSF17, KLHDC9, LAD1, WNT10B, GNPNAT1, HS6ST3, ALG12, STAT3, ZBTB38, CA9, LRP8, PIM2, PACS2, USF2, API5, CHP1,
OTOG, D2HGDH, SYP, MPDU1, SLC45A2, BMAL2, DEPP1, UBR3, H1-7, SERPINF2, LY6G5B, CKMT2, CARHSP1, SIPA1L2, OR6Q1, CLUH, TARBP2, OR10G3, FGFR3, KRTAP24-1, SLC12A3, ALAD, SDC1, UBE2G1, HLA-A,
RBP2, CCND2, COX8C, GGCT, ARL5C, WRAP53, RNASE8, MYO18B, TTLL11, TMEM44, OR2A14, FLVCR1, PCGF1, SMARCD2, RASL10B, UGGT1, IGF2BP3, KCNG2, HDDC3, SLURP1, CLDN14, SOCS6, CHUK, TOM1L2, MAN1C1,
AAAS, SYNGAP1, RRAGD, OR10H1, MBNL3, WHR1, FCRL5, TRIM68, VTN, ZNF296, SLC39A9, MMP11, KRTAP19-2, INHBA, GTF2H5, IRF4, GANAB, ZP1, CCDC14, REEP4, STX1B, KDM5C, PLPP1, DUSP23, IL6ST,
SLC17A6, FLI1, PRR19, DNAJB11, HDAC1, ZNF592, HERPUD1, CPA2, LRIT3, GSS, XTBD1, GGT5, CNPY2, ABCB9, ENTPD8, GATAD1, DLK2, HNRNPAB, MARCHF1, NFKB2, TCTA, CHST3, CNBP, CRIP3, H2AZ2,
TGM5, SAMD7, ZCCHC7, B3GNT8, OR51S1, TFPT, CDK2AP1, CD74, ZNF433, MS4A4A, MGMT, PHIP, SMAD7, OBI1, FAM170B, PEDS1, FAM120AOS, CREBBP, SIRT2, ECM1, CHST15, CRB2, SBSN, SIAH2, GOT1L1,
SERPINA5, VDAC2, GDE1, IRS1, DPM1, OR9K2, SURF4, AP3S2, OR52N5, CSRNP1, PLEKHO1, DDX39A, CILP2, ZC3H10, KLF11, TRAF6, SCLY, NECAP2, MED13L, TEDDM1, CXCL12, CNOT11, TF, CPNE7, KIF22,
UGDH, STK39, CYP1A2, TACR2, MTA2, OR10G4, SRSF9, GABRB2, IKBKB, TNFRSF14, HPRT1, VAPA, SP1, SLC15A3, GSTZ1, TENT4B, HBEGF, GPSM3, PATE3, SERP2, RASSF4, DIAPH2, CPD, VWA8, TRPV2,
ZNF747, HLA-G, MTUS2, TESPA1, EFNA1, PPCDC, ZNF445, WFDC1, SCAF4, CDH24, KLHDC3, SDS, CRELD2, PDE6C, YWHAQ, CLDN25, CFAP263, TAF4, NFKB1, TMEM208, PITHD1, STYXL2, TMEM147, VXN, NCCRP1,
PDSS2, OR5AK2, STK31, SLC9A9, SUB1, RFPL3, PDE8B, ARID3A, MBNL1, FAHD2B, TOGARAM2, TRMT1L, KDELR1, MATCAP1, CDCA7, ARSA, NCOA2, ARHGAP45, ARHGEF1, IFNA4, SLC19A2, KRTAP13-2, ISLR, MRC2, CABP1,
CBX3, IKZF3, OR8J1, SUPT7L, VCF2, UBALD2, LAP3, DUSP22, LCE4A, RUNX3, IRF2, YWHAB, ATP1A2, SLC35G6, CETP, NDST2, MYB, SMARCD1, ADK, SYNPO2L, DCAF11, SLC22A7, HECTD3, BPIFB2, SLC25A22,
PKNOX2, ZCWPW2, KCNQ4, SOWAHB, RTN4IP1, NANS, TMED8, GTF3C6, CPEB3, MAP3K6, CPOX, STAC2, MATK, ATP2C1, SCUBE1, MPV17L2, SLC10A7, RBPMS2, ALDH1A3, CLPP, LMAN1L, EXD1, CREB3L4, KCTD13, B2M,
PCDH20, SLC2A10, NLGN3, ZMIZ2, MAGT1, PET117, TDG, FAM131C, DEFB121, MYOZ3, POU2F1, ENAM, LMAN1, CCDC171, ZNF526, TMEM59L, FAM110A, RPRD2, GDF15, DBX2, PHF6, PSG2, PHPT1, WDR20, MALSU1,
C17orf75, CAMK2B, CLDN20, SIK3, INAFM1, ERN1, WFDC5, MMAA, NMB, UPK2, MYO16, PPY, NUP188, FOXD2, ZNF112, BPIFB3, DEFA5, CCDC159, WFDC10A, TMEM278, IPO5, GAS2L1, DYRK1A, ZBTB3, CBFB,
OR1N1, OR13J1, FZD1, FBXO34, CEBPG, PAXIP1, SPANXN5, ZNF792, PHETA2, FADD, FURIN, EDRF1, RENBP, CDC50A, UBE3D, ENAH, MANF, TSC2, SEC62, MAPRE1, BEST4, SFXN3, ACAN, ADISSP, TBC1D5,
ELOVL4, FOXL2NB, TOR1A, SELP, B3GALT6, DPM2, RILP, ARL5A, NTF4, CFD, LYPLA2, KCNJ6, CTDSP1, COX18, IKBIP, AMHR2, C7, ITPK1, PCCB, CYP2F1, FJX1, KCTD7, PAK6, CCDC61, ATXN2L,
ABHD11, SUPT20H, ASCL4, CDC20B, KRTAP5-9, C9, TCHHL1, SLC35B2, TNK2, RMI2, SBF2, PUM2, NBPF3, MFAP3L, ARID1A, FBXL19, WDR11, ZC3H4, TOR1AIP1, CDCA3, METTL5, CACNA1G, OLIG1, LHX2, DMKN,
MYLIP, F11R, AQP12B, KCNMB4, FOXO3, GID4, BEND3, TMEM106C, KLHDC8A, KCNK6, DCSTAMP, C19orf38, PMM2, CD52, TMEM61, KIAA1191, CYP2U1, SEC16B, SLC12A2, NIPAL3, KAT6B, SLC16A1, HSPB1, REG3A, CCDC43,
CMTM4, COA6, OR10K2, EBAG9, CD2, COQ3, APPBP2, IFT20, ARMH3, CIDEC, GMCL1, SNX18, NRBP2, GNG4, ASB7, CERT1, KIF7, IER3, IL11RA, TPM4, EED, KMT5C, RAB25, STMN1, AP1M1,
CA6, MAVS, POU5F2, REXO2, CEP43, GLIPR2, PRG3, COL9A1, TPRN, SYT11, H2AC21, KRT33A, KRT31, COLGALT1, ZMAT3, C9orf43, MARCHF11, UBE2Q2, PRRC2B, PIWIL4, APOL6, KAT6A, KRT71, INSL3, CMIP,
SCUBE2, TRIP6, OR4K2, SPEM2, TFAP4, GDF3, SPACA7, BLOC1S1, SFMBT2, TEDC1, RAMP2, RPGR, MLLT3, MROH6, EMP2, DCAF12L2, CFDP1, NMNAT1, GNG12, NUP37, ACAD9, CPXCR1, SLC32A1, APOA2, CHKA,
MON2, DHX29, KEAP1, UBE2G2, ACE, DDI2, KMT2A, ABLIM2, LGALS9B, SRM, KLHL10, OR5P2, GXYLT1, MYEF2, GRIK3, OR6C68, HPDL, STAT1, HAX1, AQP10, RAB13, TFAP2E, KCTD20, SREBF1, CD164,
MAD1L1, OSBPL11, PMVK, SND1, OR6M1, ADD3, LYRM9, MYD88, PHKG1, PKDCC, CLPX, DRAP1, KRTAP19-6, KPNA2, CDHR1, PRSS33, ATP1B2, SDR16C5, ASAH1, RTL3, BAALC, NENF, HSPA12A, PDE12, RPS6KA4,
RUNDC3A, PEX11B, AVPR2, CFAP119, SMIM11, TMEM267, TBC1D9, KDM7A, SLC2A6, ATP1A4, BTN2A2, ATP5MGL, LCMT2, DLD, RCAN3, INHBC, SEC14L6, EML2, CUL7, NBEAL2, PPIH, MYT1L, ZMYND8, SERP1, IGFL4,
LECT2, FGD3, ZNF318, NAT9, UXS1, ALX3, SARDH, CCDC117, PSMB11, IDI1, PRR32, RTP1, SLC35G3, CD80, KDM1A, KBTBD3, C16orf89, NCLN, MKLN1, BRMS1, FEM1C, UPP2, S100A2, TTC31, DOLK,
TMEM41B, GDF7, ZFAND5, EMSY, CDK10, CADM4, DEK, CYP4F2, MYL9, CD82, SLC7A5, SPRY3, MMP21, TAF5L, NDUFC1, COL27A1, CX3CR1, POU4F2, GDF5, TUBB1, TUB, CARM1, DMTN, OR5AS1, DHODH,
TIPARP, MCRIP2, LARP1, SEZ6, COQ5, PTGIS, CCNT1, ZEB1, WASHC2C, FBXL7, AQP8, LIPT2, ZNF536, GALE, RMDN2, TAF6L, CFAP141, PCYT2, SLC38A2, ZNF395, OXSM, ZNF404, RNF170, ARHGDIG, PLSCR5,
NDST4, GABRG3, KRTAP19-7, CIART, MMP14, APOL3

Set: KMS26
cell line derived from haematopoietic_and_lymphoid_tissue (Cancer Cell Line Encyclopedia)
Link: https://depmap.org/portal/cell_line/ACH-000588
